spondylocostal dysostosis
Homo sapiens, Harmonizome dataset DISEASES Text-mining Gene-Disease Association Evidence Scores

A dysostosis that results_in abnormal development located_in vertebrae or located_in ribs. The bones of the spine do not develop properly, which causes them to be misshapen and abnormally joined together. (Human Disease Ontology, DOID_0050568)

Set type: disease
Association: gene-disease associations from automated text-mining of biomedical literature
Measurement: association by text-mining

Genes (33):
DLL3, MESP2, LFNG, HES7, NOTCH1, TBX6, BMPER, POFUT1, NOTCH2, NOTCH2NLA, PAX1, GNLY, COG1, ARSD, JAG1, RBPJ, MGAT5, GDF6, PAX9, HEY2, NOTCH3, LRP6, NOTCH4, SCD5, DLK1,
FGF8, WNT3A, FGF1, RYR1, PTER, DLL1, MMD, SMAD2
